Organism: Homo sapiens
Source: miEAA, SM2miR mature

microRNAs (2):
- hsa-miR-200c-3p
- hsa-miR-34a-5p

microRNA set: Paclitaxel + Cyclopamine
